Organism: Homo sapiens
Source: Probes & Drugs

Targets (7):
- AKR1B1 (aldo-keto reductase family 1 member B): biochemical pActivity 5.78
- ALOX15 (arachidonate 15-lipoxygenase): biochemical pActivity 4.4
- HPGD (15-hydroxyprostaglandin dehydrogenase): biochemical pActivity 4.9
- KMT2A (lysine methyltransferase 2A): biochemical pActivity 4.4
- MEN1 (menin 1): biochemical pActivity 4.4
- SMN1 (survival of motor neuron 1, telomeric): biochemical pActivity 4.6
- TP53 (tumor protein p53): biochemical pActivity 5.2

Compound: PD001616
